ZNF618 (zinc finger protein 618)
Homo sapiens, ChEA3 tissue library, heart

Content: genes co-expressed with the factor in samples of this tissue

Co-expressed genes (300):
FAM171A1, DCAF7, MEX3A, ZBED4, DNMT3A, IGF2BP2, HNRNPUL1, ASXL1, NFYA, GPR173, NONO, NOL4L, FARP1, CRACD, CTNND1, CUL7, RCOR1, TENM3, APEX1, CAPRIN1, IPO9, TYMS, CGNL1, FBXO17, ARHGAP32,
TSPYL3, CKAP5, ZMYM3, LPIN2, DLG5, XXYLT1, SNRNP200, HMGN1, CHD3, KCTD15, BLMH, CBX1, SMARCA4, FGD1, KIAA0753, CHD8, NINL, RBFOX2, WASF3, FOXRED2, YEATS2, RPL6, PARD6G, SOX12, ZBTB5,
AADAT, BCL9, NYNRIN, GTSE1, ZNF334, BRD8, GDI2, MOV10, ZNF516, SIMC1, USP22, ATAT1, SPDL1, CTPS2, TTYH3, EFNB3, TRIM24, KDM1A, RTL5, ACACA, EZH2, VCAN, FRAS1, TP53BP2, KIF20A,
RBM15B, EDC3, SGPL1, SMC3, MIR1915HG, SETDB1, TCF12, MYH10, MAGED1, IQGAP3, SRC, NEO1, BAZ1B, VANGL2, ACVR1B, ZC4H2, SEPTIN8, NFRKB, CSTF3, HMGA2, SUFU, RPL10A, CCNJ, KIF4A, ARHGAP39,
HEPH, SMO, KLHL4, CACNB3, RACGAP1, DNAJC6, GPC6, FAM171A2, ACIN1, TP53BP1, SLC35E2B, UNC5C, FANCI, KIF23, RP1-27O5.3, XRCC5, NUP62, INCENP, TCF3, ZNF496, RTL10, HS2ST1, LDAH, HUNK, HMGXB4,
GLI3, TTC3, TPGS2, ARHGAP19, XPO7, EML4, APBA2, TRIM5, HIC2, KHDRBS1, PTPRF, POGK, MSL1, ASH2L, CMTM4, NSD3, C1QTNF6, CCT2, PRMT6, WDR27, ALDH7A1, FOXM1, PLAGL2, DBN1, EFNA4,
PRC1, MCM6, LLGL1, ZNF740, PBX2, ESPL1, SIN3A, TCF20, SMARCA1, CYTH2, GEMIN4, DZIP1, R3HDM1, MDFI, ARHGAP11A, MED1, SYNGAP1, RIBC2, FZD2, AGPAT4, NLGN3, POGLUT2, CCDC6, BUB1B, IFT140,
PNMA1, TRERF1, CPXM1, CCDC14, CDK4, MAGEL2, FOXP4, SDK2, APAF1, LMNB1, STK36, KDM6A, MED12, ERGIC3, RRP1B, OTUB2, BCORL1, CKAP2L, HNRNPK, PJA1, ADGRA2, KNSTRN, KPNA2, RAB8A, SLC37A3,
MKI67, YWHAZ, EHMT2, RPL12, TOPBP1, SF3B2, FBXO10, PRR11, CPSF1, NUP188, DDX42, NUP210, CASK, FREM2, SMC1A, RPL15, SERBP1, FADS1, ZNF512B, PBX1, AGRN, ADGRG6, WNT5A, PRR5, CACHD1,
PTK7, TLCD3A, XRN2, ZNF827, DDX50, RPL5, KPNB1, NCAPH, KIF26B, PAK4, SEPTIN9, CPSF3, ZNF318, SFPQ, UBTD2, NISCH, SDK1, HNRNPR, MYEF2, GINS2, COL4A5, PHF13, SAP130, TTLL4, SRSF6,
MAP4K4, PNN, MACROH2A2, ZNF532, WDR19, AJUBA, ZNF391, AUTS2, MATCAP1, SLC35B4, SUPT20H, TGIF2, NECTIN2, ZBTB12, LIG1, COIL, CDC23, PRRC1, BMF, SLBP, LRRC41, TTC17, TTI1, DCLRE1B, PIP4K2B,
RNF4, RHNO1, DYNLL1, CDCA4, ATXN7L3B, LMNB2, PURG, SIPA1L1, CREB3L2, ITM2C, CAD, DHX9, JADE3, VWA5A, SPIN1, GPC3, SCRN1, TRANK1, ERBB3, GYG2, DCAKD, ADNP, ACTL6A, EXOC7, CNTN6
